Organism: Homo sapiens
Source: Enrichr library DSigDB
Set type: genes related to a drug: targets, kinase assay hits, perturbation signatures and literature links
Resource: http://tanlab.ucdenver.edu/DSigDB/DSigDBv1.0/

Genes (14):
CTDSP1, GSTO1, PTPN22, PTPN11, KDM4A, ABCC2, BCL2L1, MCL1, DUSP3, SENP8, PTPN5, TRPC5, DNMT1, PLK1

Set: Succimer CTD 00005839
